Gene list: CTCF_HepG2_hg19_6 (part 2 of 3)
Species: Homo sapiens
Database: Harmonizome dataset ENCODE Transcription Factor Binding Site Profiles
Set type: transcription factor binding site profile
Association: gene-transcription factor binding site profile associations by binding of transcription factor near transcription start site of gene in cell line
Measurement: transcription factor DNA-binding by ChIP-seq

Genes, continued:
HAS2, HAT1, HAUS5, HAUS6, HAUS7, HAX1, HBEGF, HBP1, HBQ1, HCAR1, HCG25, HCN1, HCN2, HCN3, HCRT, HCRTR1, HDAC10, HDAC3, HDAC5, HDAC7, HDDC3, HDGF, HDHD5, HDLBP, HEATR3,
HEATR5A, HEATR6, HEBP1, HEBP2, HECTD1, HECTD2, HECW2, HELZ, HELZ2, HEPACAM, HEPACAM2, HERC5, HERC6, HERPUD1, HES1, HES3, HES4, HES5, HES6, HEXB, HEXIM2, HEY2, HEYL, HFE, HGFAC,
HGSNAT, HHEX, HIBADH, HIBCH, HIC1, HIF1A, HIF1AN, HINT1, HINT2, HINT3, HIP1R, HIPK1, HIPK2, HIPK3, HIRA, HJV, HLA-DRB6, HLA-L, HLCS, HLF, HM13, HMCN1, HMG20A, HMGA1, HMGB3P1,
HMGCR, HMGN2, HMGN3, HMGN4, HMGXB3, HMGXB4, HMMR, HMOX1, HMOX2, HMSD, HNF1A-AS1, HNF1B, HNF4A, HNRNPA3, HNRNPAB, HNRNPDL, HNRNPF, HNRNPH1, HNRNPH3, HNRNPK, HNRNPL, HNRNPLL, HNRNPR, HNRNPUL1, HNRNPUL2,
HNRNPUL2-BSCL2, HOMER3, HOMEZ, HOOK2, HOXA10, HOXA10-HOXA9, HOXA4, HOXA5, HOXB5, HOXB8, HOXC10, HPCA, HPCAL1, HPD, HPN, HPS6, HPX, HR, HRK, HROB, HS1BP3, HS3ST1, HS3ST2, HS3ST3B1, HSBP1L1,
HSCB, HSD17B10, HSD17B11, HSD17B14, HSD17B6, HSD3B7, HSDL1, HSF2, HSP90AA1, HSP90AB1, HSPA2, HSPA4, HSPA4L, HSPA5, HSPB6, HSPB7, HSPG2, HTR1A, HTR1E, HTR3B, HTR7, HTR7P1, HTRA4, HUNK, HYAL2,
HYAL3, HYCC1, HYCC2, HYOU1, IAH1, IARS1, IBA57, ICA1L, ICAM1, ICE2, ICOSLG, ID1, IDE, IDH1, IDI1, IDNK, IDS, IDUA, IER2, IER3, IER3IP1, IER5, IFFO1, IFFO2, IFI27L2,
IFI35, IFI6, IFIH1, IFITM2, IFITM5, IFNAR2, IFNB1, IFNG, IFNGR1, IFNW1, IFT172, IFT22, IFT25, IFT38, IFT46, IFT70B, IFT81, IGBP1, IGF1R, IGF2, IGF2-AS, IGF2BP1, IGF2BP2, IGF2BP3, IGFBP3,
IGFBP4, IGFBP5, IGFBP6, IGFLR1, IGSF11, IGSF22, IGSF9, IHH, IKBIP, IKBKB, IKBKE, IKZF2, IKZF3, IL11RA, IL12A, IL12B, IL13RA2, IL15RA, IL17D, IL17RB, IL17RC, IL17REL, IL19, IL1RAP, IL1RAPL2,
IL20, IL27, IL27RA, IL2RB, IL36B, IL36R, IL4R, IL6, IL6R, IL6ST, IL7, IL9, ILF2, ILK, IMMP2L, IMMT, IMP3, IMP4, INAVA, INCENP, INF2, ING1, ING2, ING5, INHA,
INHBE, INIP, INKA1, INKA2, INO80, INO80B, INO80B-WBP1, INO80D, INPP1, INPP4A, INPP4B, INPP5A, INPP5D, INPP5E, INPP5F, INPP5K, INPPL1, INS, INS-IGF2, INSIG2, INSL6, INSM2, INSR, INSRR, INSYN2B,
INTS1, INTS12, INTS13, INTS14, INTS15, INTS7, INTS8, IPO13, IPO7, IPO8, IPO9, IQCN, IQGAP1, IQGAP2, IRAG1-AS1, IRAK2, IRAK4, IREB2, IRF1, IRF2BPL, IRF3, IRF8, IRF9, IRGM, IRGQ,
IRS1, IRS4, IRX3, IRX4, IRX6, ISCA2, ISCU, ISG15, ISG20, ISG20L2, ISLR2, ISM1, ISOC1, ISOC2, IST1, ISY1, ISY1-RAB43, ISYNA1, ITFG2, ITGA1, ITGA10, ITGA2, ITGA3, ITGA4, ITGA6,
ITGA8, ITGA9, ITGAE, ITGB1BP1, ITGB3, ITGB4, ITGB8, ITGBL1, ITLN1, ITLN2, ITM2B, ITM2C, ITPA, ITPK1, ITPKA, ITPR1, ITPR2, ITPR3, ITPRID2, ITPRIPL2, IVNS1ABP, IZUMO4, JADE1, JADE2, JADE3,
JAG1, JAG2, JAK2, JAM2, JARID2, JDP2, JKAMP, JMJD1C, JMJD6, JMJD8, JMY, JRK, JRKL, JUN, JUP, KANK1, KAT2B, KAT5, KAT6B, KATNA1, KATNB1, KATNBL1, KAZALD1, KBTBD13, KBTBD3,
KCNA1, KCNA2, KCNA7, KCNB1, KCNC1, KCNC3, KCND1, KCND2, KCNE1, KCNF1, KCNG3, KCNH1, KCNH4, KCNIP2, KCNJ11, KCNJ18, KCNJ2, KCNJ5-AS1, KCNJ6, KCNJ8, KCNK12, KCNK13, KCNK15, KCNK5, KCNK7,
KCNMB4, KCNN2, KCNN4, KCNQ3, KCNQ4, KCNS3, KCNT1, KCTD11, KCTD12, KCTD15, KCTD18, KCTD19, KCTD20, KCTD21, KCTD6, KCTD8, KDELR1, KDELR2, KDELR3, KDF1, KDM1A, KDM1B, KDM2A, KDM3B, KDM5A,
KDM6B, KDM7A, KGD4, KHDC4, KHDRBS3, KHK, KHNYN, KHSRP, KIAA0040, KIAA0232, KIAA0319L, KIAA0513, KIAA0825, KIAA1191, KIAA1328, KIAA1549L, KIAA1671, KIAA1958, KIF11, KIF12, KIF13A, KIF14, KIF16B, KIF18B, KIF1B,
KIF20A, KIF20B, KIF21A, KIF22, KIF26A, KIF26B, KIF27, KIF3C, KIF5A, KIF9, KIFAP3, KIFBP, KIFC2, KIFC3, KIRREL1, KIRREL3-AS3, KISS1R, KIT, KITLG, KIZ, KLC2, KLC3, KLF1, KLF10, KLF14,
KLF16, KLF5, KLF7, KLHDC10, KLHDC2, KLHDC8B, KLHDC9, KLHL12, KLHL15, KLHL18, KLHL20, KLHL21, KLHL22, KLHL23, KLHL27, KLHL28, KLHL3, KLHL30, KLHL42, KLHL5, KLHL8, KLHL9, KLK10, KLRC4, KLRC4-KLRK1,
KMO, KMT2D, KMT2E, KMT5B, KMT5C, KPNA3, KPNA4, KPNA5, KPNA6, KPTN, KRABD3, KRABD5, KREMEN2, KRI1, KRIT1, KRT18, KRT19, KRT8, KRT82, KRT8P41, KRTAP5-10, KRTAP5-5, KRTAP7-1, KRTCAP2, KYNU,
L2HGDH, L3HYPDH, L3MBTL1, L3MBTL4, LACTB, LACTB2, LAMA3, LAMA5, LAMB2, LAMC1, LAMC3, LAMTOR1, LAMTOR2, LAMTOR3, LANCL2, LAPTM4A, LARP1B, LARP7, LASP1, LATS1, LATS2, LBX2, LCAT, LCE1F, LCE3A,
LCLAT1, LCN10, LCN2, LCN8, LCOR, LCORL, LCTL, LDAF1, LDB1, LDHC, LDLRAD4, LEFTY1, LEMD1, LENEP, LENG9, LEO1, LETM2, LETMD1, LGALS17A, LGALS3BP, LGI1, LGI4, LGR6, LHB, LHFPL2,
LHFPL6, LHFPL7, LHPP, LIAT1, LIG3, LIG4, LIMCH1, LIMD1, LIME1, LIMK2, LIMS1, LIN54, LIN7B, LIN7C, LINC00160, LINC00207, LINC00226, LINC00229, LINC00240, LINC00254, LINC00273, LINC00324, LINC00460, LINC00466, LINC00475,
LINC00482, LINC00494, LINC00518, LINC00526, LINC00574, LINC00612, LINC00652, LINC01011, LINC01121, LINC01465, LINC01550, LINC01588, LINC01600, LINC01621, LINC01963, LINC02210, LINC02716, LINC02870, LINC02875, LINC02897, LINC02908, LINC03040, LINGO1, LIPC, LIPT1,
LIPT2, LITAF, LIX1, LKAAEAR1, LLGL2, LMAN2L, LMBR1, LMBR1L, LMBRD1, LMCD1, LMNB1, LMNTD2, LMO1, LMO4, LMOD3, LMTK2, LNPEP, LNPK, LNX2, LOC100128076, LOC100128164, LOC100128239, LOC100128531, LOC100128993, LOC100129518,
LOC100130093, LOC100130417, LOC100130691, LOC100130950, LOC100130987, LOC100131655, LOC100132111, LOC100132352, LOC100132356, LOC100133286, LOC100134368, LOC100190940, LOC100268168, LOC100270804, LOC100287042, LOC100287944, LOC100288069, LOC100288181, LOC100289511, LOC100289561, LOC100289656, LOC100499194, LOC100505478, LOC100505549, LOC100505622,
LOC100505658, LOC100505666, LOC100505978, LOC100506368, LOC100506474, LOC100506746, LOC100507140, LOC100507194, LOC100507373, LOC100507501, LOC100507557, LOC100507577, LOC100507600, LOC100630918, LOC100630923, LOC100652770, LOC113230, LOC115110, LOC145783, LOC148413, LOC150776, LOC150935, LOC151484, LOC153684, LOC154449,
LOC154761, LOC200772, LOC256880, LOC283194, LOC283335, LOC283731, LOC284009, LOC284080, LOC284294, LOC284632, LOC284837, LOC284950, LOC285074, LOC285626, LOC285847, LOC286190, LOC339568, LOC339593, LOC339803, LOC344967, LOC389247, LOC389765, LOC391322, LOC439994, LOC440028,
LOC440117, LOC440600, LOC440700, LOC554206, LOC63930, LOC642236, LOC643542, LOC643923, LOC644145, LOC644656, LOC644838, LOC644961, LOC646938, LOC648691, LOC648987, LOC653486, LOC727710, LOC727896, LOC728084, LOC728743, LOC728819, LOC729609, LOC729970, LOC730101, LOC730102,
LOC730668, LOC81691, LOC91450, LOC93622, LOH12CR2, LONP1, LOX, LOXHD1, LOXL1, LPA, LPAR1, LPAR2, LPCAT1, LPCAT3, LPCAT4, LPGAT1, LPIN1, LPIN3, LPP, LPP-AS2, LPXN, LRATD1, LRCH1, LRFN2, LRIF1,
LRIG1, LRIG2, LRP1, LRP10, LRP11, LRP2, LRP4, LRP5L, LRP8, LRRC1, LRRC10B, LRRC14, LRRC15, LRRC2, LRRC20, LRRC3, LRRC34, LRRC36, LRRC37A3, LRRC3C, LRRC40, LRRC41, LRRC42, LRRC45, LRRC46,
LRRC49, LRRC4C, LRRC58, LRRC59, LRRC61, LRRC71, LRRC75A, LRRC8B, LRRC8C, LRRC8C-DT, LRRFIP2, LRRK1, LRRN3, LRRTM3, LRWD1, LSG1, LSM11, LSM14B, LSM4, LSM6, LSMEM1, LSR, LSS, LTB4R2, LTBP1,
LTBP2, LTBP3, LTBR, LTV1, LUC7L2, LURAP1L, LUZP1, LXN, LYL1, LYN, LYPD6, LYPLAL1, LYRM4, LYRM9, LYSMD3, LYST, LZIC, LZTR1, LZTS2, LZTS3, M6PR, MAB21L4, MACF1, MACROH2A1, MACROH2A2,
MAD2L1, MAD2L1BP, MADCAM1, MAF, MAFA, MAFB, MAFF, MAFG, MAFG-AS1, MAGEA8, MAGEL2, MAGI1, MAGI3, MAGIX, MAIP1, MALAT1, MALL, MAML2, MAML3, MAN1A1, MAN1C1, MAN2A1, MAN2A2, MAN2B2, MAN2C1,
MANEAL, MANSC1, MAOA, MAP1LC3B, MAP1LC3C, MAP2, MAP2K1, MAP2K2, MAP2K7, MAP3K1, MAP3K14, MAP3K15, MAP3K20, MAP3K3, MAP3K4, MAP3K5, MAP3K6, MAP4K2, MAP4K4, MAP4K5, MAP6, MAP7, MAPK1, MAPK11, MAPK13,
MAPK14, MAPK1IP1L, MAPK3, MAPK8IP3, MAPK9, MAPKAP1, MAPKAPK3, MAPKBP1, MAPRE2, MAPT, MARCHF2, MARCHF3, MARCHF5, MARCHF6, MARCHF7, MARCHF8, MARCHF9, MARCKS, MARCKSL1, MARF1, MARK1, MARK2, MARK2P9, MARK3, MARS1,
MARVELD2, MARVELD3, MAST1, MASTL, MAT1A, MAT2A, MAT2B, MATCAP1, MATN1, MATN2, MATN4, MATR3, MAU2, MAVS, MAX, MAZ, MB, MB21D2, MBD1, MBD2, MBD3, MBD5, MBD6, MBLAC2, MBNL3,
MBOAT4, MBOAT7, MBTPS1, MC1R, MC3R, MC5R, MCEMP1, MCF2L, MCF2L-AS1, MCFD2, MCIDAS, MCM10, MCM3, MCM3AP, MCM3AP-AS1, MCM9, MCRIP1, MCTP1, MCUR1, MDC1, MDGA1, MDH2, MDM2, MDN1, MDP1,
MEAF6, MEAK7, MECOM, MECR, MED11, MED12L, MED13, MED13L, MED14, MED17, MED20, MED23, MED4, MEF2D, MEGF10, MEGF11, MEGF8, MELTF, MELTF-AS1, MEMO1, MERTK, MESP1, MESP2, MEST, MET,
METAP1, METAP1D, METRN, METTL17, METTL21A, METTL22, METTL23, METTL25, METTL25B, METTL2A, METTL2B, METTL3, METTL4, METTL5, METTL8, METTL9, MEX3B, MEX3C, MFF, MFGE8, MFSD11, MFSD12, MFSD8, MGAT2, MGAT4A,
MGAT4B, MGAT5B, MGC12916, MGC16025, MGC16275, MGC72080, MGME1, MGRN1, MGST2, MIB1, MICAL1, MICAL2, MICAL3, MICALL1, MICU3, MID1IP1, MIDEAS, MIDN, MIEN1, MIER3, MIF, MIF4GD, MIGA2, MIMS2, MINDY1,
MINDY2, MINPP1, MIOX, MIPEP, MIPOL1, MIR1-1HG, MIR100HG, MIR101-1, MIR101-2, MIR1181, MIR1224, MIR1226, MIR1229, MIR1237, MIR1238, MIR124-3, MIR1243, MIR1245A, MIR1245B, MIR1247, MIR1252, MIR125B1, MIR126, MIR1260B, MIR129-1,
MIR1306, MIR130A, MIR1322, MIR1323, MIR1324, MIR135B, MIR138-1, MIR141, MIR142, MIR143, MIR145, MIR1469, MIR148A, MIR148B, MIR149, MIR152, MIR153-1, MIR1538, MIR17, MIR17HG, MIR181C, MIR184, MIR18A, MIR1908, MIR191,
MIR1915, MIR1915HG, MIR193A, MIR196A1, MIR197, MIR19A, MIR200C, MIR202, MIR20A, MIR21, MIR210, MIR22, MIR24-1, MIR26A1, MIR2861, MIR29A, MIR3074, MIR3124, MIR3128, MIR3130-1, MIR3130-2, MIR3131, MIR3148, MIR3155A, MIR3155B,
MIR3158-1, MIR3158-2, MIR3176, MIR3185, MIR3189, MIR3190, MIR3191, MIR3193, MIR3197, MIR3200, MIR320B1, MIR330, MIR33B, MIR345, MIR3529, MIR3609, MIR3613, MIR3614, MIR3615, MIR3618, MIR3648-1, MIR3651, MIR3654, MIR3659, MIR365A,
MIR3661, MIR3663, MIR3678, MIR3684, MIR3687-1, MIR375, MIR3907, MIR3913-1, MIR3913-2, MIR3925, MIR3935, MIR3939, MIR3940, MIR3960, MIR425, MIR4253, MIR4254, MIR4290, MIR4291, MIR4309, MIR4316, MIR4321, MIR4322, MIR4323, MIR4326,
MIR4426, MIR4439, MIR4440, MIR4443, MIR4488, MIR449A, MIR449B, MIR449C, MIR4500HG, MIR4505, MIR4513, MIR4514, MIR4519, MIR4521, MIR4531, MIR4540, MIR4645, MIR4647, MIR4652, MIR4664, MIR4666A, MIR4672, MIR4678, MIR4683, MIR4686,
MIR4687, MIR4690, MIR4695, MIR4709, MIR4712, MIR4724, MIR4729, MIR4733, MIR4734, MIR4738, MIR4739, MIR4740, MIR4743, MIR4757, MIR4761, MIR4767, MIR4779, MIR4780, MIR4782, MIR4783, MIR4784, MIR4785, MIR4787, MIR484, MIR548A2,
MIR548W, MIR564, MIR567, MIR578, MIR589, MIR601, MIR614, MIR615, MIR629, MIR636, MIR638, MIR646HG, MIR663A, MIR663B, MIR7-2, MIR708, MIR759, MIR760, MIR762, MIR769, MIR770, MIR9-1, MIR9-2HG, MIR92B, MIR937,
MIR942, MIRLET7I, MIS18BP1, MISO1, MITD1, MIX23, MIXL1, MKKS, MKNK2, MKS1, MLF2, MLH1, MLKL, MLLT1, MLLT10P1, MLLT11, MLLT6, MLNR, MLST8, MLX, MMAA, MMACHC, MMEL1, MMP10, MMP11,
MMP14, MMP15, MMP17, MND1, MNMIP1, MOB1A, MOB1B, MOB3A, MOB3B, MOB4, MOCOS, MOCS1, MOCS3, MOGAT1, MOGS, MON1A, MORC2, MORC2-AS1, MORC4, MORF4L1, MORF4L2, MORN3, MORN4, MORN5, MOSMO,
MOSPD3, MOV10, MOXD1, MPC1, MPG, MPLKIP, MPND, MPP2, MPPED2, MPST, MPV17, MPV17L, MPV17L2, MPZL1, MRAS, MREG, MRGPRG, MRGPRG-AS1, MRGPRX4, MRM1, MRM3, MROH6, MROH8, MRPL1, MRPL10,
MRPL11, MRPL12, MRPL14, MRPL16, MRPL17, MRPL18, MRPL23, MRPL30, MRPL34, MRPL38, MRPL39, MRPL4, MRPL40, MRPL41, MRPL42, MRPL42P5, MRPL43, MRPL46, MRPL53, MRPL54, MRPL55, MRPL58, MRPS11, MRPS12, MRPS16,
MRPS2, MRPS27, MRPS28, MRPS30, MRPS33, MRPS34, MRPS5, MRPS6, MRPS7, MRTFA, MS4A15, MS4A6E, MS4A8, MSH3, MSH6, MSI1, MSI2, MSL1, MSL3, MSRB1, MST1, MST1P2, MSTO2P, MT1DP, MT1E,
MT1F, MT1G, MT1H, MT1IP, MT2A, MTARC1, MTCH2, MTDH, MTERF1, MTERF2, MTF1, MTF2, MTFP1, MTFR1, MTFR1L, MTFR2, MTG1, MTHFD1L, MTHFD2, MTHFS, MTIF2, MTIF3, MTMR11, MTMR3, MTMR4,
MTMR6, MTMR9, MTNAP1, MTNR1A, MTOR, MTRES1, MTSS1, MTUS1, MTX1, MTX3, MUC1, MUC5B, MUCL1, MUCL3, MUS81, MVB12B, MVP, MX1, MX2, MXD1, MXI1, MYADM, MYBBP1A, MYBL1, MYBPC2,
MYC, MYCBP2, MYCL, MYCN, MYCNOS, MYD88, MYEOV, MYG1, MYH10, MYH11, MYH16, MYH7, MYH7B, MYL12A, MYL6, MYL6B, MYL9, MYLIP, MYLK-AS1, MYLK4, MYNN, MYO15B, MYO18A, MYO19, MYO1B,
MYO1D, MYO1F, MYO1H, MYO3A, MYO5A, MYO5B, MYO7A, MYOCD, MYOD1, MYOF, MYOG, MYOM3, MYORG, MYOZ2, MYRF, MYSM1, MZF1, MZT2A, MZT2B, N4BP1, N4BP2, N4BP2L2, NAA20, NAA30, NAA38,
NAA50, NAA80, NAAA, NAB2, NABP2, NADK, NADK2, NAE1, NALF2, NANOS1, NANOS2, NANS, NAPA, NAPB, NARF, NASP, NAT10, NAXD, NBEA, NBL1, NBN, NBPF1, NBPF10, NBPF7P, NBR1,
NBR2, NCALD, NCAM2, NCAPG2, NCBP2, NCBP3, NCDN, NCEH1, NCK1, NCKAP1, NCKIPSD, NCMAP, NCOA2, NCOA3, NCOA4, NCOA5, NCOA6, NCOR1, NCOR2, NCR2, NCS1, NDC1, NDC80, NDE1, NDNF,
NDRG1, NDRG3, NDRG4, NDUFA10, NDUFA13, NDUFA6, NDUFA7, NDUFA8, NDUFAB1, NDUFAF3, NDUFAF4, NDUFAF5, NDUFAF6, NDUFAF7, NDUFB10, NDUFB11, NDUFB3, NDUFB6, NDUFB7, NDUFB9, NDUFS1, NDUFS2, NDUFV1, NDUFV2, NECAB2,
NECAP2, NECTIN1, NECTIN2, NEDD4, NEDD4L, NEGR1, NEK1, NEK4, NEK5, NEK7, NEK8, NELFA, NELFB, NEMF, NEO1, NES, NETO2, NEU1, NEU2, NEURL2, NEURL3, NEURL4, NEUROG1, NEXN, NFASC,
NFAT5, NFATC2, NFATC3, NFATC4, NFE2, NFE2L2, NFE2L3, NFIX, NFKB1, NFKB2, NFKBIA, NFKBIE, NFKBIL1, NFRKB, NFS1, NFU1, NFYA, NGDN, NGEF, NGFR, NHEJ1, NHERF1, NHERF2, NHLRC1, NHSL1-AS1,
NHSL2, NHSL3, NIBAN2, NICN1, NID1, NIF3L1, NIFK, NINJ1, NIP7, NIPAL1, NIPAL3, NIPBL, NIPSNAP2, NIT1, NKAIN2, NKD1, NKD2, NKTR, NKX1-2, NKX2-1, NKX3-1, NLE1, NLRP8, NLRX1, NMB,
NME1, NME1-NME2, NME2, NME3, NME4, NME6, NME9, NMNAT1, NMNAT3, NMRAL1, NMT2, NMU, NMUR1, NNAT, NOA1, NOAZFP, NOB1, NOC3L, NOD1, NOG, NOL11, NOL3, NOL4, NOL4L, NOL7,
NOL9, NOM1, NOP10, NOP14, NOP14-AS1, NOP53, NOP9, NOPCHAP1, NOTCH2NLA, NOTUM, NOVA1, NOXA1, NPAS2, NPAT, NPBWR1, NPC1, NPC1L1, NPC2, NPDC1, NPFF, NPHS1, NPM2, NPNT, NPPA-AS1, NPPB,
NPPC, NPR1, NPR2, NPR3, NPTX1, NPTXR, NPY1R, NPY2R, NQO2, NR0B2, NR1H3, NR2C1, NR2C2AP, NR2F1, NR2F2, NR3C2, NR4A1, NR4A3, NR6A1, NRARP, NRBF2, NRBP1, NRF1, NRG2, NRGN,
NRN1, NRN1L, NRP1, NRTN, NRXN2, NSA2, NSFL1C, NSG1, NSG2, NSL1, NSMCE1, NSMCE4A, NSUN4, NT5C, NT5C1A, NT5C2, NT5DC1, NT5DC2, NT5DC3, NTAN1, NTAQ1, NTHL1, NTMT1, NTRK1, NTRK2,
NTRK3, NTS, NTSR1, NUAK2, NUCB1, NUCKS1, NUDCD2, NUDT15, NUDT17, NUDT19, NUDT22, NUDT3, NUDT5, NUDT7, NUDT8, NUDT9, NUGGC, NUP153, NUP160, NUP205, NUP210, NUP210P1, NUP43, NUP54, NUP85,
NUS1, NUSAP1, NWD1, NXN, NXPH1, NXPH3, NXT1, NYAP1, OAF, OARD1, OAS2, OAT, OBI1, OBP2B, OBSL1, OC90, OCA2, OCRL, OCSTAMP, ODAD1, ODAD3, ODAD4, ODAPH, ODC1, ODR4,
OGFR, OIP5, OLA1, OLFML2A, OLFML3, OMA1, OMP, ONECUT2, OPA1, OPN5, OPTN, OR10H3, OR11G2, OR11H6, OR2A14, OR2A25, OR2K2, OR2L13, OR4K2, OR4N5, OR4S1, OR51M1, OR7E91P, ORAI1, ORAI3,
ORC1, ORC2, ORC4, ORC6, OS9, OSBP, OSBPL10, OSBPL3, OSBPL6, OSBPL7, OSBPL8, OSGEPL1, OSGIN1, OSR1, OSTC, OTOP2, OTOR, OTUD3, OTUD4, OTULIN, OTX1, OVCA2, OVOL2, OXER1, OXLD1,
OXNAD1, OXR1, OXT, OXTR, P2RX4, P2RY11, P2RY13, P2RY2, P3H1, P3H2, P3H3, P3H4, P4HA1, P4HA2, P4HA3, P4HTM, PABIR1, PABPC1L, PABPC4, PACS1, PACSIN3, PADI6, PAFAH1B1, PAFAH2, PAG1,
PAGR1, PAH, PAIP1, PAIP2, PAK1, PAK6, PALM, PALM3, PAN2, PAN3, PAN3-AS1, PANK2, PANK3, PAPOLA, PAPPA, PAQR4, PAQR8, PARD3, PARD6G, PARK7, PARL, PARM1, PARP1, PARP10, PARP14,
PARP16, PARP3, PARVA, PASK, PATZ1, PAWR, PAX2, PAX5, PAX9, PAXBP1, PBLD, PBXIP1, PCBD2, PCBP1, PCBP1-AS1, PCBP2, PCCB, PCDH1, PCDH12, PCDH15, PCDHA1, PCDHA11, PCDHA13, PCDHA2, PCDHA4,
PCDHA5, PCDHA6, PCDHA7, PCDHA8, PCDHB10, PCDHB11, PCDHB12, PCDHB13, PCDHB14, PCDHB15, PCDHB16, PCDHB17P, PCDHB18P, PCDHB2, PCDHB3, PCDHB6, PCDHB7, PCDHB8, PCDHB9, PCDHGA1, PCDHGA10, PCDHGA11, PCDHGA2, PCDHGA3, PCDHGA4,
PCDHGA6, PCDHGA7, PCDHGA9, PCDHGB1, PCDHGB2, PCDHGB4, PCDHGB6, PCDHGB7, PCDHGC3, PCGEM1, PCGF1, PCGF2, PCGF5, PCIF1, PCK2, PCM1, PCMT1, PCMTD2, PCNA, PCNAP1, PCNP, PCNT, PCNX1, PCOLCE, PCOTH,
PCP4, PCSK1N, PCSK5, PCSK6, PCSK7, PCTP, PCYT2, PDAP1, PDCD1, PDCD11, PDCD2, PDCD4, PDCD6IP, PDCL3, PDE11A, PDE3B, PDE4A, PDE5A, PDE6B, PDE7A, PDE9A, PDF, PDGFC, PDGFD, PDGFRA,
PDGFRL, PDIA4, PDIA5, PDIA6, PDK2, PDLIM1, PDLIM2, PDLIM7, PDRG1, PDS5A, PDS5B, PDSS2, PDXDC2P-NPIPB14P, PDXK, PDZD7, PDZD9, PEAK1, PEAR1, PEBP4, PEDS1, PEDS1-UBE2V1, PEG10, PELI1, PELI3, PELO,
PEMT, PENK, PER2, PERM1, PERP, PES1, PEX1, PEX26, PEX5, PF4V1, PFDN2, PFDN4, PFKFB4, PFKL, PFKM, PGAM1, PGAP3, PGAP6, PGBD1, PGBD2, PGCKA1, PGLS, PGLYRP2, PGP, PGPEP1,
PGRMC2, PHACTR3, PHACTR4, PHAX, PHC1, PHETA1, PHF1, PHF10, PHF11, PHF19, PHF21A, PHF7, PHKA2, PHKG1, PHLDA1, PHLDA2, PHLDB1, PHLDB3, PHLPP1, PHOSPHO2, PHOSPHO2-KLHL23, PHTF2, PHYHD1, PHYHIP, PHYHIPL,
PHYKPL, PI4K2B, PI4KA, PICSAR, PIERCE1, PIEZO1, PIGC, PIGF, PIGH, PIGL, PIGN, PIGO, PIGP, PIGT, PIGU, PIGV, PIGW, PIGZ, PIH1D1, PIK3AP1, PIK3CA, PIK3IP1, PIK3R1, PIK3R2, PILRA,
PIM1, PIM2, PIN1, PINK1, PINX1, PIP4K2B, PIP4P2, PIP5K1B, PIP5K1C, PIPOX, PIR, PISD, PITPNA, PITPNC1, PITPNM1, PITX3, PIWIL3, PJA2, PJVK, PKHD1, PKIG, PKN1, PKN2, PKN3, PKNOX2,
PKP2, PKP4, PLA2G12B, PLA2G1B, PLA2G2E, PLA2G3, PLA2G4D, PLA2G7, PLAGL1, PLAGL2, PLAU, PLAUR, PLBD2, PLCB1, PLCB2, PLCB3, PLCD3, PLCG1, PLCL1, PLCL2, PLCXD2, PLD5, PLEC, PLEKHA2, PLEKHA3,
PLEKHA5, PLEKHA7, PLEKHA8P1, PLEKHB2, PLEKHG1, PLEKHG2, PLEKHG4, PLEKHH3, PLEKHJ1, PLEKHO2, PLGRKT, PLK1, PLK2, PLK3, PLK4, PLOD2, PLOD3, PLPP3, PLPP5, PLPP6, PLPPR1, PLRG1, PLSCR3, PLXDC1, PLXNA2,
PLXNB1, PLXNB3, PLXNC1, PMM2, PMPCB, PMS2, PMS2P4, PMVK, PNISR, PNMT, PNOC, PNP, PNPLA3, PNPLA4, PNPLA6, PNPLA7, PNPO, PNRC1, PNRC2, POC1A, POC1B, POC1B-GALNT4, PODNL1, POFUT1, POFUT3,
POGK, POGLUT1, POGLUT2, POLA1, POLD4, POLDIP3, POLG2, POLH, POLI, POLM, POLQ, POLR1B, POLR1D, POLR1F, POLR1G, POLR2A, POLR2C, POLR2D, POLR2H, POLR2J, POLR2J3, POLR2J4, POLR2M, POLR3A, POLR3B,
POLR3E, POLR3G, POLR3H, POLR3K, POM121L2, POMK, POMT1, POMT2, PON3, POP7, POPDC1, POPDC1-AS1, POU2AF3, POU2F1, POU2F2, POU2F3, POU3F2, POU4F1, POU4F2, POU5F2, POU6F1, PP14571, PPA1, PPA2, PPARD,
PPARG, PPDPF, PPFIA1, PPFIBP1, PPFIBP2, PPIA, PPIB, PPIF, PPIH, PPIL1, PPIL3, PPIL4, PPIL6, PPL, PPM1D, PPM1F, PPM1G, PPM1H, PPM1J, PPM1K, PPME1, PPOX, PPP1CA, PPP1CB, PPP1R14B,
PPP1R15B, PPP1R16B, PPP1R2, PPP1R21, PPP1R26, PPP1R27, PPP1R37, PPP1R3B, PPP1R3C, PPP1R3D, PPP1R3E, PPP1R7, PPP1R9A, PPP1R9B, PPP2CA, PPP2CB, PPP2R2A, PPP2R5A, PPP2R5E, PPP3R1, PPP4R1, PPP4R2, PPP4R3B, PPP5C, PPP6C,
PPP6R2, PPRC1, PPY, PRAC2, PRAF2, PRAME, PRCC, PRCD, PRCP, PRDM13, PRDM16, PRDM4, PRDM8, PRDM9, PRDX1, PRDX3, PRDX5, PREB, PRECSIT, PRELID1, PRELID2, PREP, PREPL, PRICKLE3, PRICKLE4,
PRIM2, PRIMA1, PRKAA1, PRKAB1, PRKAB2, PRKAG1, PRKAR1A, PRKCA, PRKCB, PRKCD, PRKCE, PRKCG, PRKCI, PRKCQ, PRKCSH, PRKCZ, PRKD1, PRKD2, PRKRA, PRKY, PRLHR, PRLR, PRMT1, PRMT2, PRMT2IP,
PRMT3, PRMT5, PRMT7, PRND, PRNP, PRNT, PROC, PROCA1, PRODH2, PROKR1, PROSER2, PROSER3, PROX1, PRP4K, PRPF18, PRPF38A, PRPF4, PRPF40A, PRPF40B, PRPF6, PRPH, PRPSAP1, PRR14, PRR14L, PRR15
